microRNA set: regulation of macrophage migration (GO:1905521)
Species: Mus musculus
Database: miEAA, GO Annotations indirect mature

microRNAs (4):
mmu-miR-301b-3p, mmu-miR-541-5p, mmu-miR-3112-5p, mmu-miR-376b-3p
